Organism: Rattus norvegicus
Source: Rat Genome Database disease ontology annotations
Evidence codes: ISO sequence orthology

Genes annotated directly (1):
- Nog (noggin): ISO from OMIM; ISO from ClinVar PMID:10080184

Disease: proximal symphalangism 1
A proximal symphalangism that is characterized by ankylosis of the proximal interphalangeal joints, carpal and tarsal bone fusion, and, in some cases, conductive deafness and that has material basis in heterozygous mutation in the NOG gene on chromosome 17q22.
Identifier: DOID:0080787
Synonyms: proximal symphalangism, 1A; SYM1; SYM1A
Parent terms: is a proximal symphalangism
